Organism: Homo sapiens
Source: Gene Ontology annotations
Aspect: biological process
Evidence codes: IEA electronic annotation; IEP expression pattern

Genes annotated directly (3):
- ROBO2 (roundabout guidance receptor 2): involved in, IEP PMID:18566128
- SLIT2 (slit guidance ligand 2): involved in, IEP PMID:18566128; IEA
- SLIT3 (slit guidance ligand 3): involved in, IEP PMID:18566128; IEA

GO term: apoptotic process involved in luteolysis
The apoptotic process that contributes to luteolysis.
Identifier: GO:0061364
Synonyms: structural luteolysis
Parent terms: is a apoptotic process involved in development; part of luteolysis
